Organism: Homo sapiens
Source: Harmonizome dataset DepMap CRISPR Gene Dependency
Set type: cell line
Association: gene-cell line associations by sensitivity of cell line to gene knockdown
Measurement: relative cell proliferation

Genes (439):
SLC1A1, GSK3A, NHERF1, LSMEM2, RIOK3, TLX1, KLK14, FGF10, PRR19, NCKIPSD, ARHGAP30, AGAP1, CYRIB, TBC1D2, AIMP1, SHISA6, POLR3GL, KCTD1, SLC38A1, HS3ST6, OR12D3, LIME1, NTPCR, FAM43A, IL24,
SELENOV, SNX27, VAX2, PEAK1, HTR6, MSN, GJA4, DEFA6, CPSF7, S1PR2, FAM120AOS, PLA2G2A, C2orf69, GPR68, UPF3B, OR13J1, SIPA1L2, CDH26, OR5AN1, ODF4, KLHL15, SEZ6L2, TACSTD2, DLX4, KMT2E,
MAB21L4, ABCA12, NCOA5, HOXA4, VWA3A, SLPI, ALPL, PWWP2B, FBXO27, ECRG4, EFCC1, FMO4, ADAMTSL2, CDH22, IDH3G, KCNJ14, ASTN2, DOK7, TLCD3B, GLRA3, PGAM2, STOML1, GAD1, NPHP1, RGS20,
KRABD1, PIP5K1C, VSTM2B, MAGEB2, GRIA2, ZC3H4, C19orf73, MACIR, PLXNB2, OR10K2, ERRFI1, NXN, SMPD3, GGA1, LRRC17, PRELP, MAGEB6, CALCOCO1, FBXO44, CPA4, EIF2AK4, PLA2G2E, ADAP1, TBC1D7, IRF5,
ZNF638, CD1D, TNRC6B, COMMD10, KLHL41, TSC1, TMEM222, PLA2G6, DDRGK1, SH2D1B, SLC35G2, SRGAP1, TRPM5, F11R, TLL1, KRTAP5-5, WBP1L, IRGM, CAVIN1, DUSP1, GYG1, SEC61A2, SLC36A4, KLK5, AQP5,
SNAP47, SCN10A, KLF7, GSG1, IFT43, TAS2R60, SLC4A5, ABHD6, NANOS3, FGFBP1, NCAM2, NRXN3, NLGN2, SLC16A13, CERS6, OR1L1, BORCS6, CST5, APOBEC3A, TUSC2, GDE1, VSIG8, OR4D6, SLCO2A1, PLEKHM2,
PCP2, CCL8, GPR78, SAMTOR, BCO2, PCK2, ZNF648, MPIG6B, ADAMTS13, NLRP14, PLOD1, AKAP9, GNG8, ATXN1, RASA3, DGKG, ADGRF4, IGFL3, GLOD4, RSBN1L, TJP1, NHLH1, GLUL, LRRC46, SESN2,
CER1, POPDC2, C2CD4D, ADRB1, ROM1, ASAP3, ACTG2, GGACT, ARHGAP39, CLEC18A, TMEM176A, DRGX, ST6GAL2, NRCAM, NRP2, RGS16, PTGER3, CHST8, OR9Q2, HIVEP1, ATG4B, HOXC13, FOXL2, TAFA2, SLC4A9,
FARP2, SYNPR, SSBP2, ACSL6, TEX11, SIL1, CREB5, FXYD7, PARD6B, TKTL2, CLCA1, CLVS2, PPM1F, RNF149, NR6A1, BMP3, B3GNT6, PLCD1, ABCC10, AKAP7, LGALS12, ICA1, KRTAP12-4, PXDNL, TOP1MT,
ITPR1, ASS1, TIAM1, SCGB2A2, LGI4, PPARD, AEBP1, PAPLN, DYNC1LI2, LOXL3, MXD1, KPNA6, HELT, MMAA, FADD, LAMA3, TRIB3, ERI3, NSMAF, REG3A, ESRRA, SCN2B, MS4A8, IGHMBP2, SLC25A34,
MXD4, DEFA4, DEPDC5, SECISBP2, EGR4, JAZF1, TRA2A, ADAMTS1, CACNG5, AIRE, AKAP11, EPHA2, OTOR, ITGB1BP2, SFT2D2, MORC1, CCDC33, NOTUM, PPP1R37, IGF1, SERGEF, LRRC10B, CCDC106, PTPN5, CLDN2,
OR2B3, OR4F6, SCN7A, SYN1, IQCC, PDGFRL, LAMP3, KEAP1, FFAR4, RAX, ATF3, KIF27, ZNF233, CDK5R2, B3GALT5, PRKCI, TTPA, PRKAG3, ZNF841, HNRNPA3, ASB15, RGS17, HNF4G, FREM3, OR2T35,
PLPPR5, PRKCZ, ZNF891, LRRC55, RIPOR1, COL7A1, USP54, SCRT1, CHD6, BTBD18, MANBAL, AQP4, IPCEF1, FAM78B, PLSCR3, C16orf90, IFTAP, SPATA24, SHOX2, MYRF, WASHC2A, LAMP5, SEC24A, FIGLA, PARD3,
BSDC1, PDS5A, CBLN1, MTA2, EPCIP, OXGR1, ERF, PC, HUS1B, TBC1D10B, ING2, OBSL1, HJV, PLXDC2, CDK5, DCC, VAT1L, MAB21L2, CAMK2A, GPR37L1, STC2, ULBP3, SERPINA6, FOXC2, TTC8,
GRIA1, CEACAM6, TGFBRAP1, ACOT12, NEIL1, TARS3, FAM43B, FOXO3B, ZNF620, CCL19, MGST2, SSH1, RNF167, ZNF337, SERPINA9, TRAPPC3L, GPR25, WAC, POLR3D, COL4A3, TNFSF15, CMTM8, ZFAND5, SDC1, CDC50A,
ADCY3, ZDHHC17, SREK1, UBE2V2, CD164L2, NAA30, LYPD2, OR8H2, ACSM2B, DUSP8, KRTAP19-7, SCN4B, TP53I3, CBLIF, BEX5, LEFTY1, ZNF35, ASNS, GALNT10, TSC2, VWCE, ZNF84, BMAL1, PPHLN1, GXYLT2,
ZP4, TEKT4, SRPK3, YWHAH, CCDC102B, OLIG2, BASP1, SLC4A2, DPEP2, RAD52, ESYT1, TMEM231, RSPH1, PRRG1, PRR9, GP9, TTC21A, FOXQ1, TXNDC17, MDFIC, RB1CC1, AKAP3, NAALADL2, SYT11, BCLAF3,
C1QA, SLURP2, RFTN2, REPIN1, KANSL1L, BRMS1, NFYA, TFPI2, ITLN2, VAC14, VEGFB, FOXI1, SUSD2, NUPR1

Gene list: VMRCRCW
Renal Cell Carcinoma cell line (Cancer Dependency Map)
Link: https://depmap.org/portal/cell_line/ACH-000484
